Disease: cleft palate-lateral synechia syndrome
Species: Caenorhabditis elegans
Database: Alliance of Genome Resources disease annotations
Description: A physical disorder that is characterized by fusion of maxilla and mandible.
Identifier: DOID:0080313
Synonyms: CPLS Syndrome; syngnathia
Parent terms: is a physical disorder; is a syndrome; is a Jaw Abnormalities; is a Mouth Abnormalities
Evidence codes: IEA electronic annotation

Associated genes (1):
- dbl-1 (Protein dbl-1): implicated via orthology, IEA based on Bmp4 (Mmu)
